GO term: fatty acid binding
Species: Homo sapiens
Database: Gene Ontology annotations
Description: Binding to a fatty acid, an aliphatic monocarboxylic acids liberated from naturally occurring fats and oils by hydrolysis.
Identifier: GO:0005504
Parent terms: is a lipid binding; is a monocarboxylic acid binding
Child terms with annotated genes: long-chain fatty acid binding (16); leptomycin B binding (1)
Aspect: molecular function
Evidence codes: IBA biological aspect of ancestor; IDA direct assay; IEA electronic annotation; IPI physical interaction; ISS sequence or structural similarity; NAS non-traceable author statement; TAS traceable author statement

Genes annotated directly (19):
- UGT1A8 (UDP glucuronosyltransferase family 1 member A8): enables, IDA PMID:19996319
- ACOX1 (acyl-CoA oxidase 1): enables, IEA; IBA
- GSTA1 (glutathione S-transferase alpha 1): enables, IPI with 13-HODE (directly negatively regulates glutathione peroxidase activity) PMID:16624487
- CYP4F11 (cytochrome P450 family 4 subfamily F member 11): enables, IDA (part of fatty acid metabolic process) PMID:18065749
- PMP2 (peripheral myelin protein 2): enables, IDA PMID:20421974; IBA
- GSTP1 (glutathione S-transferase pi 1): enables, IPI with 13-HODE (directly negatively regulates glutathione peroxidase activity) PMID:16624487
- NDUFAB1 (NADH:ubiquinone oxidoreductase subunit AB1): enables, ISS
- HNF4A (hepatocyte nuclear factor 4 alpha): enables, IDA PMID:12220494
- ADH5 (alcohol dehydrogenase 5 (class III), chi polypeptide): enables, IDA PMID:8460164
- GSTM2 (glutathione S-transferase mu 2): enables, IPI with 13-HODE (directly negatively regulates glutathione peroxidase activity) PMID:16624487
- FABP5 (fatty acid binding protein 5): enables, IDA PMID:8092987; TAS PMID:8092987; IBA
- FABP2 (fatty acid binding protein 2): enables, TAS PMID:2824476; IEA
- PTGDS (prostaglandin D2 synthase): enables, IDA PMID:20667974
- ACOX3 (acyl-CoA oxidase 3, pristanoyl): enables, IEA; IBA
- ALB (albumin): enables, IDA PMID:16289007; IDA PMID:16413837; NAS PMID:9731778
- FFAR4 (free fatty acid receptor 4): enables, ISS; IBA; IEA
- FABP1 (fatty acid binding protein 1): enables, IBA; IEA
- FABP4 (fatty acid binding protein 4): enables, TAS PMID:2481498; IBA
- APOC1 (apolipoprotein C1): enables, IDA PMID:17339654; IBA

Genes annotated directly: enables, IBA (12):
RBP2, FABP5P3, ACOXL, ACOX2, CRABP2, FABP7, RBP7, RBP1, FABP12, FABP6, RBP5, CRABP1

Genes annotated directly: enables, IEA (4):
- FABP3 (fatty acid binding protein 3)
- SCP2 (sterol carrier protein 2)
- SH3GLB1 (SH3 domain containing GRB2 like, endophilin B1)
- PPARD (peroxisome proliferator activated receptor delta)

Shown not to apply (1):
- SNCA (synuclein alpha): enables, IDA PMID:16687662

Complexes and other annotated entities (2):
- PPARgamma-NCOA1 activated nuclear receptor complex: enables, NAS PMID:16373399
- PPARgamma-NCOA2 activated nuclear receptor complex: enables, NAS PMID:16373399

Further genes annotated to more specific terms (12):
- ALOX5AP (arachidonate 5-lipoxygenase activating protein)
- FABP9 (fatty acid binding protein 9)
- GPR31 (G protein-coupled receptor 31)
- ID3 (inhibitor of DNA binding 3)
- OXER1 (oxoeicosanoid receptor 1)
- PPARG (peroxisome proliferator activated receptor gamma)
- PRR7 (proline rich 7, synaptic)
- S100A8 (S100 calcium binding protein A8)
- S100A9 (S100 calcium binding protein A9)
- STX3 (syntaxin 3)
- TMEM175 (transmembrane protein 175)
- UCP1 (uncoupling protein 1)
